Inh L6 SST TH - Brain
Homo sapiens, Enrichr library HuBMAP ASCTplusB augmented 2022

Set type: marker genes of a cell type
Resource: https://hubmapconsortium.github.io/ccf-asct-reporter/

Genes (102):
- ACHE (acetylcholinesterase (Yt blood group))
- B4GALNT4 (beta-1,4-N-acetyl-galactosaminyltransferase 4)
- BAIAP3 (BAI1 associated protein 3)
- BSCL2 (BSCL2 lipid droplet biogenesis associated, seipin)
- BTBD17 (BTB domain containing 17)
- C2CD4C (C2 calcium dependent domain containing 4C)
- CACNA1H (calcium voltage-gated channel subunit alpha1 H)
- CACNA2D2 (calcium voltage-gated channel auxiliary subunit alpha2delta 2)
- CACNG4 (calcium voltage-gated channel auxiliary subunit gamma 4)
- CAMSAP3 (calmodulin regulated spectrin associated protein family member 3)
- CARMIL3 (capping protein regulator and myosin 1 linker 3)
- CBARP (CACN subunit beta associated regulatory protein)
- CCDC184 (coiled-coil domain containing 184)
- CCNA1 (cyclin A1)
- CENPVL1 (centromere protein V like 1)
- CFAP276 (cilia and flagella associated protein 276)
- CFAP90 (cilia and flagella associated protein 90)
- CFC1 (cryptic, EGF-CFC family member 1)
- CHRNA4 (cholinergic receptor nicotinic alpha 4 subunit)
- CHST8 (carbohydrate sulfotransferase 8)
- CIB2 (calcium and integrin binding family member 2)
- CNIH2 (cornichon family AMPA receptor auxiliary protein 2)
- CRABP1 (cellular retinoic acid binding protein 1)
- CRMP1 (collapsin response mediator protein 1)
- CRYGD (crystallin gamma D)
- CTXN1 (cortexin 1)
- DCAF12L2 (DDB1 and CUL4 associated factor 12 like 2)
- DDC (dopa decarboxylase)
- DENND6B (DENN domain containing 6B)
- DIO3 (iodothyronine deiodinase 3)
- DLK1 (delta like non-canonical Notch ligand 1)
- DLL3 (delta like canonical Notch ligand 3)
- DPYSL4 (dihydropyrimidinase like 4)
- DPYSL5 (dihydropyrimidinase like 5)
- DRD2 (dopamine receptor D2)
- DTX4 (deltex E3 ubiquitin ligase 4)
- DUSP15 (dual specificity phosphatase 15)
- ECEL1 (endothelin converting enzyme like 1)
- EFNA3 (ephrin A3)
- EFNB3 (ephrin B3)
- EGFL6 (EGF like domain multiple 6)
- ELFN1 (extracellular leucine rich repeat and fibronectin type III domain containing 1)
- EPHA8 (EPH receptor A8)
- FAM171A2 (family with sequence similarity 171 member A2)
- FAM241B (family with sequence similarity 241 member B)
- FBLL1 (fibrillarin like rRNA 2'-O-methyltransferase 1)
- GAL3ST3 (galactose-3-O-sulfotransferase 3)
- GARIN5A (golgi associated RAB2 interactor 5A)
- GDAP1L1 (ganglioside induced differentiation associated protein 1 like 1)
- GNG3 (G protein subunit gamma 3)
- GPR27 (G protein-coupled receptor 27)
- GRIN2D (glutamate ionotropic receptor NMDA type subunit 2D)
- GUCA1A (guanylate cyclase activator 1A)
- HBQ1 (hemoglobin subunit theta 1)
- HCN3 (hyperpolarization activated cyclic nucleotide gated potassium channel 3)
- HCN4 (hyperpolarization activated cyclic nucleotide gated potassium channel 4)
- HCRTR2 (hypocretin receptor 2)
- HES4 (hes family bHLH transcription factor 4)
- INA (internexin neuronal intermediate filament protein alpha)
- KLHDC9 (kelch domain containing 9)
- KLHL1 (kelch like family member 1)
- LMO1 (LIM domain only 1)
- LOC100128108
- LRRC10B (leucine rich repeat containing 10B)
- MAGEL2 (MAGE family member L2)
- MAPK15 (mitogen-activated protein kinase 15)
- MN1 (MN1 proto-oncogene, transcriptional regulator)
- NDN (necdin, MAGE family member)
- NKAIN1 (sodium/potassium transporting ATPase interacting 1)
- NKD2 (NKD inhibitor of Wnt signaling pathway 2)
- NSG1 (neuronal vesicle trafficking associated 1)
- NTN1 (netrin 1)
- NTSR1 (neurotensin receptor 1)
- PCDH8 (protocadherin 8)
- PCSK1N (proprotein convertase subtilisin/kexin type 1 inhibitor)
- PLPPR3 (phospholipid phosphatase related 3)
- PODXL2 (podocalyxin like 2)
- PRRT4 (proline rich transmembrane protein 4)
- PRSS56 (serine protease 56)
- RASL10B (RAS like family 10 member B)
- REEP1 (receptor accessory protein 1)
- REM2 (RRAD and GEM like GTPase 2)
- RP11-141O19.1
- SHC2 (SHC adaptor protein 2)
- SLC10A4 (solute carrier family 10 member 4)
- SLC7A3 (solute carrier family 7 member 3)
- SLIT1 (slit guidance ligand 1)
- SMPD3 (sphingomyelin phosphodiesterase 3)
- SST (somatostatin)
- ST8SIA2 (ST8 alpha-N-acetyl-neuraminide alpha-2,8-sialyltransferase 2)
- STMN3 (stathmin 3)
- SYNGR3 (synaptogyrin 3)
- TH (tyrosine hydroxylase)
- TMEM74B (transmembrane protein 74B)
- TOX2 (TOX high mobility group box family member 2)
- TRAPPC13P1 (trafficking protein particle complex 13 pseudogene 1)
- TRH (thyrotropin releasing hormone)
- TRIM46 (tripartite motif containing 46)
- TUBB3 (tubulin beta 3 class III)
- VPS37D (VPS37D subunit of ESCRT-I)
- VSTM2L (V-set and transmembrane domain containing 2 like)
- ZCCHC12 (zinc finger CCHC-type containing 12)
